PMC4941544 F2
Homo sapiens, Enrichr library PFOCR Pathways 2023

Study: PMC4941544
Set type: genes read from a pathway figure of a published paper
Resource: https://pfocr.wikipathways.org/

Genes (11):
TGFBR1, JUN, BAD, DCC, CASP9, CASP3, BAX, APC, SMAD4, SMAD2, MSH6
